# Cataract congenital with microcornea or slight microphthalmia

Organism: Homo sapiens
Source: Enrichr library Rare Diseases AutoRIF Gene Lists
Set type: genes associated with a disease
Resource: https://amp.pharm.mssm.edu/geneshot/

Genes (68):
- RAI2 (retinoic acid induced 2)
- PIGA (phosphatidylinositol glycan anchor biosynthesis class A)
- FGFR2 (fibroblast growth factor receptor 2)
- GCG (glucagon)
- ABCA3 (ATP binding cassette subfamily A member 3)
- RAB3GAP1 (RAB3 GTPase activating protein catalytic subunit 1)
- RGS7 (regulator of G protein signaling 7)
- TYR (tyrosinase)
- EBP (EBP cholestenol delta-isomerase)
- NRL (neural retina leucine zipper)
- CRYGD (crystallin gamma D)
- RAB18 (RAB18, member RAS oncogene family)
- CRYGA (crystallin gamma A)
- CTDP1 (CTD phosphatase 1)
- PITX2 (paired like homeodomain 2)
- RAB3GAP2 (RAB3 GTPase activating non-catalytic protein subunit 2)
- BFSP1 (beaded filament structural protein 1)
- MITF (melanocyte inducing transcription factor)
- CHRM3 (cholinergic receptor muscarinic 3)
- MLANA (melan-A)
- PDHA1 (pyruvate dehydrogenase E1 subunit alpha 1)
- CRYBA4 (crystallin beta A4)
- PITX3 (paired like homeodomain 3)
- FGFR1 (fibroblast growth factor receptor 1)
- HMX1 (H6 family homeobox 1)
- CYP1B1 (cytochrome P450 family 1 subfamily B member 1)
- RET (ret proto-oncogene)
- GREM2 (gremlin 2, DAN family BMP antagonist)
- CRYBB3 (crystallin beta B3)
- RABGAP1 (RAB GTPase activating protein 1)
- SOX10 (SRY-box transcription factor 10)
- MAF (MAF bZIP transcription factor)
- CRYBA1 (crystallin beta A1)
- MAFF (MAF bZIP transcription factor F)
- CRYAB (crystallin alpha B)
- CRYBB2 (crystallin beta B2)
- TWIST1 (twist family bHLH transcription factor 1)
- MSX2 (msh homeobox 2)
- FOXE3 (forkhead box E3)
- CRYBB1 (crystallin beta B1)
- FOXD3 (forkhead box D3)
- SHH (sonic hedgehog signaling molecule)
- BEST1 (bestrophin 1)
- GJA3 (gap junction protein alpha 3)
- HSF4 (heat shock transcription factor 4)
- FOXC1 (forkhead box C1)
- CRYAA (crystallin alpha A)
- SLC4A11 (solute carrier family 4 member 11)
- GJA8 (gap junction protein alpha 8)
- OPN3 (opsin 3)
- MOK (MOK protein kinase)
- CHML (CHM like Rab escort protein)
- GRPR (gastrin releasing peptide receptor)
- FGFR3 (fibroblast growth factor receptor 3)
- KIT (KIT proto-oncogene, receptor tyrosine kinase)
- MIP (major intrinsic protein of lens fiber)
- OCRL (OCRL inositol polyphosphate-5-phosphatase)
- EP300 (EP300 lysine acetyltransferase)
- PAX6 (paired box 6)
- OTC (ornithine transcarbamylase)
- PXDN (peroxidasin)
- CRYGC (crystallin gamma C)
- TBC1D20 (TBC1 domain family member 20)
- BCOR (BCL6 corepressor)
- VIM (vimentin)
- HDAC1 (histone deacetylase 1)
- INS (insulin)
- POLE (DNA polymerase epsilon, catalytic subunit)
